Diabetic Foot
Homo sapiens, Harmonizome dataset HuGE Navigator Gene-Phenotype Associations

Set type: phenotype
Association: gene-phenotype associations by automated GWAS curation
Measurement: genetic association by text-mining

Genes (11):
- TCF7L2 (transcription factor 7 like 2)
- NOS3 (nitric oxide synthase 3)
- VEGFA (vascular endothelial growth factor A)
- HSPA1B (heat shock protein family A (Hsp70) member 1B)
- OPRM1 (opioid receptor mu 1)
- F13A1 (coagulation factor XIII A chain)
- HSPA1L (heat shock protein family A (Hsp70) member 1 like)
- TNFRSF11B (TNF receptor superfamily member 11b)
- MMP9 (matrix metallopeptidase 9)
- ACE (angiotensin I converting enzyme)
- TLR4 (toll like receptor 4)
